aromatic amino acid catabolic process
Sus scrofa, Gene Ontology annotations

The chemical reactions and pathways resulting in the breakdown of an amino acid whose structure includes an aromatic ring.

Identifier: GO:0009074
Synonyms: aromatic amino acid family breakdown; aromatic amino acid family catabolism; aromatic amino acid family degradation
Parent terms: is a aromatic amino acid metabolic process; is a carboxylic acid catabolic process
Child terms with annotated genes: L-histidine catabolic process (5); L-phenylalanine catabolic process (6); L-tryptophan catabolic process (8); L-tyrosine catabolic process (3)
Aspect: biological process
Evidence codes: IEA electronic annotation

Genes annotated directly (1):
- TAT (tyrosine aminotransferase): involved in, IEA

Further genes annotated to more specific terms (18):
- ACMSD (aminocarboxymuconate semialdehyde decarboxylase)
- AFMID (arylformamidase)
- AMDHD1 (amidohydrolase domain containing 1)
- FAH (fumarylacetoacetate hydrolase)
- FTCD (formimidoyltransferase cyclodeaminase)
- GSTZ1 (glutathione S-transferase zeta 1)
- HAAO (3-hydroxyanthranilate 3,4-dioxygenase)
- HAL (histidine ammonia-lyase)
- HDC (histidine decarboxylase)
- HGD (homogentisate 1,2-dioxygenase)
- HPD (4-hydroxyphenylpyruvate dioxygenase)
- IDO1 (indoleamine 2,3-dioxygenase 1)
- IDO2 (indoleamine 2,3-dioxygenase 2)
- KMO (kynurenine 3-monooxygenase)
- KYNU (kynureninase)
- PAH (phenylalanine hydroxylase)
- TDO2 (tryptophan 2,3-dioxygenase)
- UROC1 (urocanate hydratase 1)
